GO term: UFM1-modified protein reader activity
Species: Homo sapiens
Database: Gene Ontology annotations
Description: A molecular adaptor recognizes and binds a target protein containing a UFM1 modification and brings the target protein into contact with another protein to allow those proteins to function in a coordinated way.
Identifier: GO:0141185
Synonyms: UFM1 modified protein reader activity; UFM1-dependent protein binding
Parent terms: is a ubiquitin-like protein reader activity
Aspect: molecular function
Evidence codes: IBA biological aspect of ancestor; IDA direct assay

Genes annotated directly (3):
- DDRGK1 (DDRGK domain containing 1): enables, IDA PMID:36121123; IDA (has input CYB5R3; part of positive regulation of reticulophagy; part of positive regulation of protein catabolic process) PMID:36543799; IDA (has input RPL26; part of rescue of stalled cytosolic ribosome) PMID:37595036; IDA (has input RPL26; part of ribosome disassembly) PMID:38383785; 1 more
- SAYSD1 (SAYSVFN motif domain containing 1): enables, IDA PMID:36848233; IBA
- STK38 (serine/threonine kinase 38): enables, IDA (has input UniProtKB:P62805; part of DNA damage response) PMID:32537488
